Organism: Homo sapiens
Source: Rat Genome Database disease ontology annotations
Evidence codes: IAGP association of genotype and phenotype

Genes annotated directly (1):
- FARS2 (phenylalanyl-tRNA synthetase 2, mitochondrial): IAGP from ClinVar; IAGP from OMIM; IAGP from ClinVar PMID:22499341; 5 more

Disease: combined oxidative phosphorylation deficiency 14
A combined oxidative phosphorylation deficiency characterized by neonatal onset of global developmental delay, refractory seizures, and lactic acidosis that has material basis in homozygous or compound heterozygous mutation in the FARS2 gene on chromosome 6p25.1.
Identifier: DOID:0111477
Synonyms: COMBINED OXIDATIVE PHOSPHORYLATION DEFECT TYPE 14; COXPD14
Parent terms: is a autosomal recessive disease; is a combined oxidative phosphorylation deficiency
